LAMB1 (Homo sapiens): relations recorded in MSigDB transcription factor motif sets

LAMB1 has its expression controlled by MAX; MYC; NR3C1; PAX4; PRRX2; VSX1.